Phenotype: abolished protein localization to cell tip, with protein distributed in plasma membrane or cortex
Species: Schizosaccharomyces pombe
Database: PomBase single-locus phenotype annotations
Description: A cell phenotype observed in the vegetative growth phase of the life cycle in which the localization of a protein to the cell tip is abolished, and the protein is instead detected distributed throughout the plasma membrane and/or cell cortex.
Identifier: FYPO:0001800
Synonyms: abolished protein localisation to cell tip, with protein distributed in plasma membrane or cortex; abolished protein localization to cell end, with protein distributed in plasma membrane or cortex; abolished protein localization to cell tip, with protein distributed in cell membrane or cortex; abolished protein localization to cell tip, with protein distributed in plasma membrane or cortex, during vegetative growth; protein localization to cell tip abolished, with protein distributed in plasma membrane or cortex
Parent terms: is a abolished protein localization to cell tip during vegetative growth

Genes whose perturbation gives this phenotype (7):
- mor2 (morphogenesis protein Mor2): mor2-786 (nucleotide_mutation, Not assayed or wild type, microscopy) PMID:12234926
- sle1 (protein sle1): sle1delta1-296 (partial_amino_acid_deletion, Not assayed or wild type, microscopy) PMID:22869600
- ras1 (GTPase Ras1): ras1delta (deletion, microscopy) PMID:23447405
- skb1 (protein arginine N-methyltransferase Skb1): skb1delta (deletion, microscopy) PMID:12646585
- apl4 (AP-1 complex subunit gamma): apl4delta (deletion, microscopy) PMID:21850271
- lsg1 (Lsk1 complex gamma subunit lsg1): lsg1delta (deletion, microscopy) PMID:21850271
- scd1 (RhoGEF Scd1): scd1delta (deletion, microscopy) PMID:31719163
